Organism: Homo sapiens
Source: Harmonizome dataset GO Molecular Function Annotations 2023
Set type: molecular function
Association: gene-molecular function associations from curated gene annotations
Measurement: association by literature curation

Genes (8):
CRLS1, LPCAT1, LPCAT2, LPCAT3, LPGAT1, MBOAT1, MBOAT2, MBOAT7

Gene list: 2-acylglycerol-3-phosphate O-acyltransferase activity
Link: http://amigo.geneontology.org/amigo/term/GO:0047144
